GO term: sodium channel inhibitor activity
Species: Mus musculus
Database: Gene Ontology annotations
Description: Binds to and stops, prevents, or reduces the activity of a sodium channel.
Identifier: GO:0019871
Parent terms: is a ion channel inhibitor activity; is a sodium channel regulator activity
Aspect: molecular function
Evidence codes: IBA biological aspect of ancestor; IDA direct assay; IEA electronic annotation; IMP mutant phenotype; ISO sequence orthology

Genes annotated directly (8):
- Camk2d (calcium/calmodulin-dependent protein kinase II, delta): enables, ISO
- Commd1 (COMM domain containing 1): enables, ISO; IEA
- Ddi2 (DNA-damage inducible protein 2): enables, ISO
- Nedd4 (neural precursor cell expressed, developmentally down-regulated 4): enables, IDA (occurs in duct epithelial cell) PMID:10212229; IBA; IEA; ISO
- Nedd4l (neural precursor cell expressed, developmentally down-regulated gene 4-like): enables, IDA PMID:11149908; IBA; IEA; ISO
- Pcsk9 (proprotein convertase subtilisin/kexin type 9): enables, IEA; ISO
- Scn1b (sodium channel, voltage-gated, type I, beta): enables, IMP (occurs in voltage-gated sodium channel complex; part of regulation of ventricular cardiac muscle cell membrane repolarization; occurs in voltage-gated sodium channel complex; part of cardiac conduction; occurs in voltage-gated sodium channel complex) PMID:17884088; IBA
- Scn3b (sodium channel, voltage-gated, type III, beta): enables, IBA
